sulfonylurea receptor activity
Mus musculus, Gene Ontology annotations

Combining with sulfonylurea, and transmitting the signal from one side of the membrane to the other to initiate a change in cell activity.

Identifier: GO:0008281
Synonyms: sulphonylurea receptor activity
Parent terms: is a transmembrane signaling receptor activity
Aspect: molecular function
Evidence codes: IEA electronic annotation; ISO sequence orthology

Genes annotated directly (2):
- Abcc9 (ATP-binding cassette, sub-family C member 9): enables, IEA; ISO
- Abcc8 (ATP-binding cassette, sub-family C member 8): enables, IEA
